GO term: regulation of cell motility
Species: Macaca mulatta
Database: Gene Ontology annotations
Description: Any process that modulates the frequency, rate or extent of cell motility.
Identifier: GO:2000145
Synonyms: regulation of cell locomotion; regulation of movement of a cell
Parent terms: is a regulation of locomotion; is a regulation of cellular process
Regulates: regulates cell motility
Child terms with annotated genes: regulation of cell migration (682); regulation of cilium-dependent cell motility (26); negative regulation of cell motility (193); positive regulation of cell motility (422)
Aspect: biological process
Further genes annotated only to more specific terms: 716
Evidence codes: IBA biological aspect of ancestor; IEA electronic annotation

Genes annotated directly (3):
- PRAG1 (PEAK1 related, kinase-activating pseudokinase 1): involved in, IBA
- PEAK3 (PEAK family member 3): involved in, IBA
- PEAK1 (pseudopodium enriched atypical kinase 1): involved in, IBA

Genes annotated directly: involved in, IEA (11):
ABL1, ABL2, ARHGAP18, CCDC125, CRK, FES, IGSF8, INPP5F, PKN1, PKN2, TAF9
